Organism: Saccharomyces cerevisiae S288C
Source: Saccharomyces Genome Database phenotype annotations

Genes whose perturbation gives this phenotype (1):
- GUF1 (GTPase GUF1): null, classical genetics, glycerol carbon source (2%) | permissive temperature (30°C) PMID:18442968

Phenotype: respiratory growth: normal rate (glycerol)
Parent terms: is a respiratory growth: normal rate
